# necroptotic process

Organism: Danio rerio
Source: Gene Ontology annotations
Aspect: biological process
Evidence codes: ISS sequence or structural similarity

A programmed necrotic cell death process which begins when a cell receives a signal (e.g. a ligand binding to a death receptor or to a Toll-like receptor), and proceeds through a series of biochemical events (signaling pathways), characterized by activation of receptor-interacting serine/threonine-protein kinase 1 and/or 3 (RIPK1/3, also called RIP1/3) and by critical dependence on mixed lineage kinase domain-like (MLKL), and which typically lead to common morphological features of necrotic cell death. The process ends when the cell has died. The process is divided into a signaling phase, and an execution phase, which is triggered by the former.

Genes annotated directly (1):
- itpk1a (inositol-tetrakisphosphate 1-kinase a): involved in, ISS

Identifier: GO:0070266
Synonyms: RIPK1-mediated regulated necrosis
Parent terms: is a programmed necrotic cell death
